# Cercam

Organism: Mus musculus
Source: miEAA, miRTarBase mature

microRNAs (21):
- mmu-miR-449c-5p
- mmu-miR-323-5p
- mmu-miR-125b-2-3p
- mmu-miR-339-5p
- mmu-miR-1199-5p
- mmu-miR-10a-5p
- mmu-miR-10b-5p
- mmu-miR-665-3p
- mmu-miR-804
- mmu-miR-3102-5p
- mmu-miR-350-3p
- mmu-miR-449a-5p
- mmu-miR-34b-5p
- mmu-miR-1195
- mmu-miR-710
- mmu-miR-26a-5p
- mmu-miR-34c-5p
- mmu-miR-26b-5p
- mmu-miR-34a-5p
- mmu-miR-3089-5p
- mmu-miR-449b
